Organism: Danio rerio
Source: FishEnrichr library GO Biological Process 2018
Set type: genes annotated to a Gene Ontology biological process

Genes (18):
mre11a snrnp40 rad50 xrcc5 xrcc6 terf2ip ctc1 stn1 dclre1b pot1 rif1 rtel1 brca2 phf12a telo2 rpa1 nbn phf12b

Set: telomere maintenance (GO:0000723)
